# miR-409-3p

Organism: Mus musculus
Source: TargetScan Mouse
Method: predicted from conserved seed matches in 3' UTRs; 8mer sites are usually the strongest, then 7mer-m8 and 7mer-A1

Predicted targets whose best site is 7mer-1a (66):
Fxr1, Map4k4, Csrp2, Vangl2, Cdc42ep4, Tmem161a, Msrb3, S1pr1, Acvr1, Bcl6, Ppp2ca, Kpna4, Slc38a1, Rab38, P2rx4, Lrrc3b, Fbxl17, Zfand5, Mark3, Cpd, Hnrnpa2b1, Brca2, Tm9sf3, Dpp6, Ankrd12,
Ehmt1, St7l, Med12l, Cul1, Uqcc1, Dll4, Ccdc59, Eif4e, Filip1l, Pam, Ndfip1, Ccdc66, Rnf146, Cfap36, Faf2, Herc2, Ccnt2, Hs3st3b1, Mdfic2, Hnrnpr, Hexim1, Ube2n, Cpt1a, Atf7, Mapda,
Larp1, Ywhae, Vmp1, Pcsk2, Sass6, Resf1, Baz1a, Ext1, Uxs1, Lmo7, Slc26a7, Secisbp2l, Rars2, Vps26a, Dld, Slc2a12

Predicted targets whose best site is 7mer-m8 (122):
- Abr (active BCR-related gene)
- Adam10 (a disintegrin and metallopeptidase domain 10)
- Adam23 (a disintegrin and metallopeptidase domain 23)
- Ap1g1 (adaptor protein complex AP-1, gamma 1 subunit)
- Ark2c (arkadia (RNF111) C-terminal like ring finger ubiquitin ligase 2C)
- Arl8b (ADP-ribosylation factor-like 8B)
- Avl9 (AVL9 cell migration associated)
- Bach2 (BTB and CNC homology, basic leucine zipper transcription factor 2)
- Bak1 (BCL2-antagonist/killer 1)
- Bbox1 (gamma-butyrobetaine hydroxylase 1)
- Bnc2 (basonuclin zinc finger protein 2)
- Bpnt1 (3'(2'), 5'-bisphosphate nucleotidase 1)
- Cand1 (cullin associated and neddylation disassociated 1)
- Ccdc34 (coiled-coil domain containing 34)
- Ccng1 (cyclin G1)
- Cep41 (centrosomal protein 41)
- Cited2 (Cbp/p300-interacting transactivator, with Glu/Asp-rich carboxy-terminal domain, 2)
- Crbn (cereblon)
- Crebbp (CREB binding protein)
- Cxcl2 (C-X-C motif chemokine ligand 2)
- Dtna (dystrobrevin alpha)
- Egr3 (early growth response 3)
- Elf2 (E74-like factor 2)
- Elp4 (elongator acetyltransferase complex subunit 4)
- Epha6 (Eph receptor A6)
- Erich5 (glutamate rich 5)
- Etfrf1 (electron transfer flavoprotein regulatory factor 1)
- Fam168a (family with sequence similarity 168, member A)
- Fam193b (family with sequence similarity 193, member B)
- Fap (fibroblast activation protein)
- Fgf9 (fibroblast growth factor 9)
- Fnta (farnesyltransferase, CAAX box, alpha)
- Gabbr2 (gamma-aminobutyric acid type B receptor subunit 2)
- Gad2 (glutamic acid decarboxylase 2)
- Gadl1 (glutamate decarboxylase-like 1)
- Gata2 (GATA binding protein 2)
- Gpbp1 (GC-rich promoter binding protein 1)
- Gpm6a (glycoprotein m6a)
- Grhl3 (grainyhead like transcription factor 3)
- H3f3b (H3.3 histone B)
- Hnrnpk (heterogeneous nuclear ribonucleoprotein K)
- Hook3 (hook microtubule tethering protein 3)
- Hormad1 (HORMA domain containing 1)
- Ipo7 (importin 7)
- Irx2 (Iroquois homeobox 2)
- Kcnh7 (potassium voltage-gated channel, subfamily H (eag-related), member 7)
- Kcnip3 (Kv channel interacting protein 3, calsenilin)
- Klf12 (Kruppel-like transcription factor 12)
- Lamp1 (lysosomal-associated membrane protein 1)
- Larp1b (La ribonucleoprotein 1B)
- Larp4 (La ribonucleoprotein 4)
- Lhx2 (LIM homeobox protein 2)
- Lingo2 (leucine rich repeat and Ig domain containing 2)
- Lmo4 (LIM domain only 4)
- Lnx2 (ligand of numb-protein X 2)
- LOC118567517 (uncharacterized LOC118567517)
- Lratd1 (LRAT domain containing 1)
- Lrp6 (low density lipoprotein receptor-related protein 6)
- Matr3 (matrin 3)
- Megf9 (multiple EGF-like-domains 9)
- Mmd (monocyte to macrophage differentiation-associated)
- Mme (membrane metallo endopeptidase)
- Mpp7 (membrane protein, palmitoylated 7 (MAGUK p55 subfamily member 7))
- Mterf2 (mitochondrial transcription termination factor 2)
- Myo5b (myosin VB)
- Myof (myoferlin)
- Napb (N-ethylmaleimide sensitive fusion protein attachment protein beta)
- Nfix (nuclear factor I/X)
- Nipbl (NIPBL cohesin loading factor)
- Nr2f2 (nuclear receptor subfamily 2, group F, member 2)
- Nr4a2 (nuclear receptor subfamily 4, group A, member 2)
- Onecut2 (one cut domain, family member 2)
- Paf1 (Paf1, RNA polymerase II complex component)
- Pakap (paralemmin A kinase anchor protein)
- Pank3 (pantothenate kinase 3)
- Pcsk7 (proprotein convertase subtilisin/kexin type 7)
- Phactr3 (phosphatase and actin regulator 3)
- Phf20 (PHD finger protein 20)
- Pik3r3 (phosphoinositide-3-kinase regulatory subunit 3)
- Pip5k1a (phosphatidylinositol-4-phosphate 5-kinase, type 1 alpha)
- Plxnc1 (plexin C1)
- Ppm1d (protein phosphatase 1D magnesium-dependent, delta isoform)
- Psmg4 (proteasome (prosome, macropain) assembly chaperone 4)
- Ptgr3 (prostaglandin reductase 3)
- Ptprk (protein tyrosine phosphatase receptor type K)
- Rab39a (RAB39A, member RAS oncogene family)
- Rnft1 (ring finger protein, transmembrane 1)
- Rps6ka3 (ribosomal protein S6 kinase A3)
- Rsbn1 (rosbin, round spermatid basic protein 1)
- Rspo3 (R-spondin 3)
- Rybp (RING1 and YY1 binding protein)
- Sash1 (SAM and SH3 domain containing 1)
- Schip1 (schwannomin interacting protein 1)
- Sec62 (SEC62 homolog, preprotein translocation)
- Sephs1 (selenophosphate synthetase 1)
- Sh3bgrl3 (SH3 domain binding glutamic acid-rich protein-like 3)
- Slc17a6 (solute carrier family 17 (sodium-dependent inorganic phosphate cotransporter), member 6)
- Slc39a10 (solute carrier family 39 (zinc transporter), member 10)
- Spc25 (SPC25, NDC80 kinetochore complex component, homolog (S. cerevisiae))
- Sri (sorcin)
- Ss18 (SS18, subunit of BAF chromatin remodeling complex)
- St18 (suppression of tumorigenicity 18)
- Stam (signal transducing adaptor molecule (SH3 domain and ITAM motif) 1)
- Tmem53 (transmembrane protein 53)
- Trim33 (tripartite motif-containing 33)
- Trim71 (tripartite motif-containing 71)
- Trip11 (thyroid hormone receptor interactor 11)
- Trp53inp2 (transformation related protein 53 inducible nuclear protein 2)
- Tsc22d2 (TSC22 domain family, member 2)
- Tubgcp4 (tubulin, gamma complex component 4)
- Twist1 (twist basic helix-loop-helix transcription factor 1)
- Ube2d2a (ubiquitin-conjugating enzyme E2D 2A)
- Wee1 (WEE 1 homolog 1 (S. pombe))
- Zbtb20 (zinc finger and BTB domain containing 20)
- Zc2hc1c (zinc finger, C2HC-type containing 1C)
- Zc3h12c (zinc finger CCCH type containing 12C)
- Zdhhc20 (zinc finger, DHHC domain containing 20)
- Zeb1 (zinc finger E-box binding homeobox 1)
- Zfhx4 (zinc finger homeodomain 4)
- Zfp292 (zinc finger protein 292)
- Zfp397 (zinc finger protein 397)
- Zmiz1 (zinc finger, MIZ-type containing 1)

Predicted targets whose best site is 8mer (67):
- Gm6658 (predicted gene 6658)
- Kansl1 (KAT8 regulatory NSL complex subunit 1)
- Mfn1 (mitofusin 1)
- Glp1r (glucagon-like peptide 1 receptor)
- Plxdc2 (plexin domain containing 2)
- Tgfb2 (transforming growth factor, beta 2)
- Efcab11 (EF-hand calcium binding domain 11)
- Prex2 (phosphatidylinositol-3,4,5-trisphosphate-dependent Rac exchange factor 2)
- Rorb (RAR-related orphan receptor beta)
- Csf1r (colony stimulating factor 1 receptor)
- Ube2w (ubiquitin-conjugating enzyme E2W (putative))
- Hmgb2 (high mobility group box 2)
- Fam228b (family with sequence similarity 228, member B)
- Nxph1 (neurexophilin 1)
- Diaph3 (diaphanous related formin 3)
- Mtf2 (metal response element binding transcription factor 2)
- Tnrc6a (trinucleotide repeat containing 6a)
- Fbxl16 (F-box and leucine-rich repeat protein 16)
- Fam120a (family with sequence similarity 120, member A)
- Pdhx (pyruvate dehydrogenase complex, component X)
- Ythdf3 (YTH N6-methyladenosine RNA binding protein 3)
- Igsf10 (immunoglobulin superfamily, member 10)
- Ewsr1 (Ewing sarcoma breakpoint region 1)
- Ppm1e (protein phosphatase 1E (PP2C domain containing))
- Akirin1 (akirin 1)
- Prorsd1 (prolyl-tRNA synthetase domain containing 1)
- Cd226 (CD226 antigen)
- Nr3c2 (nuclear receptor subfamily 3, group C, member 2)
- Ugt8a (UDP galactosyltransferase 8A)
- Ptger3 (prostaglandin E receptor 3 (subtype EP3))
- Slc31a1 (solute carrier family 31, member 1)
- Myo5a (myosin VA)
- Slco5a1 (solute carrier organic anion transporter family, member 5A1)
- Exoc5 (exocyst complex component 5)
- Fndc3b (fibronectin type III domain containing 3B)
- Ccdc170 (coiled-coil domain containing 170)
- Luc7l3 (LUC7-like 3 (S. cerevisiae))
- Tapt1 (transmembrane anterior posterior transformation 1)
- Parp6 (poly (ADP-ribose) polymerase family, member 6)
- Orc2 (origin recognition complex, subunit 2)
- Donson (downstream neighbor of SON)
- Cep72 (centrosomal protein 72)
- Sod1 (superoxide dismutase 1, soluble)
- Ndufb2 (NADH:ubiquinone oxidoreductase subunit B2)
- Ebag9 (estrogen receptor-binding fragment-associated gene 9)
- Fbln7 (fibulin 7)
- Hdx (highly divergent homeobox)
- Odr4 (odr4 GPCR localization factor homolog)
- Gadd45gip1 (growth arrest and DNA-damage-inducible, gamma interacting protein 1)
- Polk (polymerase (DNA directed), kappa)
- Eef1akmt2 (EEF1A lysine methyltransferase 2)
- Thoc2 (THO complex 2)
- Urb2 (URB2 ribosome biogenesis 2 homolog (S. cerevisiae))
- Rab10 (RAB10, member RAS oncogene family)
- Slc8a1 (solute carrier family 8 (sodium/calcium exchanger), member 1)
- Sacm1l (SAC1 suppressor of actin mutations 1-like (yeast))
- Kctd16 (potassium channel tetramerisation domain containing 16)
- Msh6 (mutS homolog 6)
- Nlgn1 (neuroligin 1)
- Syt13 (synaptotagmin XIII)
- Chmp1b2 (charged multivesicular body protein 1B2)
- Cldnd1 (claudin domain containing 1)
- Tom1l1 (target of myb1-like 1 (chicken))
- Slc7a9 (solute carrier family 7 (cationic amino acid transporter, y+ system), member 9)
- Fam135a (family with sequence similarity 135, member A)
- Slc35a3 (solute carrier family 35 (UDP-N-acetylglucosamine (UDP-GlcNAc) transporter), member 3)
- Gorab (golgin, RAB6-interacting)
